# regulation of epithelial cell differentiation involved in kidney development

Organism: Homo sapiens
Source: miEAA, miRPathDB GO Biological process mature

microRNAs (10):
- hsa-miR-132-3p
- hsa-miR-223-3p
- hsa-miR-200a-3p
- hsa-miR-200b-5p
- hsa-miR-200a-5p
- hsa-miR-199a-5p
- hsa-miR-29b-3p
- hsa-miR-133a-5p
- hsa-miR-451a
- hsa-miR-203a-5p
